Organism: Caenorhabditis elegans
Source: WormCat

Genes (5):
dgk-4, dgk-5, dgk-2, dgk-1, dgk-3

Category: Signaling: lipid: kinase DAG
